Organism: Homo sapiens
Source: Harmonizome dataset Reactome Pathways 2024
Set type: pathway
Association: protein-pathway associations from curated pathways
Measurement: association by literature curation

Genes (13):
DLL1, HNF1B, HNF4A, IRX1, IRX2, JAG1, LFNG, LHX1, PAX2, POU3F3, WNT4, WNT9B, WT1

Gene list: Nephron development
The process whose specific outcome is the progression of the nephron over time, from its formation to the mature structure. A nephron is the functional unit of the kidney. (Gene Ontology, GO_0072006)
Link: https://reactome.org/PathwayBrowser/#/R-HSA-9831926
